Set: intraciliary retrograde transport (GO:0035721)
Species: Caenorhabditis elegans
Database: WormEnrichr library Coexpression Predicted GO Biological Process 2018
Set type: genes predicted for the term from their co-expression with genes already linked to it

Genes (200):
unc-42, clhm-1, unc-41, aex-3, che-2, fmi-1, gcy-8, ift-139, unc-25, rbf-1, lgc-26, gcy-36, ptb-1, calf-1, abts-3, lgc-38, his-41, glr-5, unc-122, rhgf-2, mks-2, K07C11.10, mks-3, B0198.3, F47G4.4,
lgc-20, fax-1, acy-1, lgc-14, hlh-6, acr-12, twk-35, Y57G11C.22, mab-9, che-3, twk-43, mapk-15, che-11, nphp-4, daf-10, hlh-15, tba-6, dyf-1, unc-30, plc-1, nphp-1, sfrp-1, nab-1, unc-104, slo-2,
ser-2, unc-6, ceh-34, madd-4, jbts-14, bus-17, ceh-6, cav-2, bbs-2, acr-14, exc-7, bus-18, ceh-31, ins-6, egl-38, gcy-32, ifta-1, F09G8.5, slo-1, dyf-6, ceh-22, che-12, lgc-4, ehn-3, unc-80,
tmem-218, syd-1, cka-2, osm-12, mcp-1, unc-38, lgc-23, lgc-24, lgc-39, kin-29, ift-81, nhr-258, atgp-1, ric-19, dma-1, unc-86, glr-1, inpp-1, gly-12, lpr-1, unc-115, sol-1, gsa-1, qui-1, mks-5,
lad-2, F26E4.3, dyf-2, dyf-18, B0205.4, ttx-1, sgn-1, ifta-2, dac-1, mps-2, unc-3, sad-1, cpna-5, stn-1, dhhc-11, tmem-231, plx-2, tyra-3, glr-8, rrc-1, lim-4, exc-5, ift-20, dep-1, zag-1,
ptp-3, abch-1, cdkl-1, ZK792.7, lgc-25, unc-73, syg-1, T09F5.1, bbs-1, hlh-13, ces-1, twf-2, unc-79, tag-180, osm-6, vab-3, mec-3, mec-7, mks-1, mdl-1, vps-25, lgc-27, rgs-3, mksr-1, mig-17,
lim-7, snet-1, cup-4, daf-7, nmgp-1, lgc-28, ast-1, bro-1, ift-74, snt-4, tbc-18, bbs-8, arl-3, aptf-1, ins-3, pde-4, osm-5, mec-9, mec-18, osm-1, zig-4, C56G2.4, bug-1, lpr-6, mec-17,
unc-2, sra-12, unc-14, acr-2, jkk-1, jnk-1, lin-11, mec-10, unc-36, F10E7.9, gcy-18, scd-2, xbx-1, gbb-2, ccep-290, npr-18, twk-11, che-13, ets-5, cmk-1, egl-30, mks-6, mksr-2, unc-53, daf-19
